# Liver cyst

Organism: Homo sapiens
Source: DisGeNET, all sources
Class: Disease or Syndrome

Score 0.1 to 0.3 (12):
- PKD1 (polycystin 1, transient receptor potential channel interacting)
- SEC63 (SEC63 protein translocation regulator)
- LRP5 (LDL receptor related protein 5)
- PKHD1 (PKHD1 ciliary IPT domain containing fibrocystin/polyductin)
- OFD1 (OFD1 centriole and centriolar satellite protein)
- GANAB (glucosidase II alpha subunit)
- NPHP3 (nephrocystin 3)
- IFT122 (intraflagellar transport 122)
- WDR19 (WD repeat domain 19)
- ALG8 (ALG8 alpha-1,3-glucosyltransferase)
- TTC21B (tetratricopeptide repeat domain 21B)
- DZIP1L (DAZ interacting zinc finger protein 1 like)

Score below 0.1, mostly text-mined (14):
PRKCSH, PKD2, SST, ACE, GPLD1, CXCL8, CXCR2, KRT19, NOTCH2, PCNA, BRD2, SCT, DNAJB11, GPBAR1

UMLS: C0267834
